Organism: Homo sapiens
Source: Harmonizome
Disease- or phenotype-causing gene mutations for heritable human diseases or phenotypes curated from biomedical publications

nystagmus 7, congenital, autosomal dominant: NYS7
ichthyosis, congenital, autosomal recessive 9: CERS3
spastic paraplegia 24, autosomal recessive: SPG24
deafness, autosomal dominant 36, with dentinogenesis: DSPP
nephropathy, progressive, with deafness: NEDE
thrombotic thrombocytopenic purpura, familial: ADAMTS13
?lipodystrophy, familial partial, type 5: CIDEC
severe combined immunodeficiency due to ada deficiency: ADA
primary aldosteronism, seizures, and neurologic abnormalities: CACNA1D
hyperphosphatasia with mental retardation syndrome 4: PGAP3
deafness, autosomal recessive 14: DFNB14
{obesity, susceptibility to, bmiq11}: SLC6A14
pontocerebellar hypoplasia, type 9: AMPD2
  NT MGI. (Human Disease Ontology, DOID_0060278)
immunodeficiency 18: CD3E
diarrhea 1, secretory chloride, congenital: SLC26A3
?epiphyseal dysplasia, multiple, 6: COL9A1
joubert syndrome 1: INPP5E
{melanoma, cutaneous malignant, susceptibility to, 8}: MITF, TYR
cataract 2, multiple types: CRYGC
preauricular tag, isolated, autosomal dominant, 1: PAURT1
mental retardation, autosomal dominant 19: CTNNB1
mental retardation, x-linked syndromic 5: AP1S2
diabetes mellitus, noninsulin-dependent: ABCC8, HNF1B
glycogen storage disease iv: GBE1
  OMIM mapping confirmed by DO. [SN]. (Human Disease Ontology, DOID_2750)
xeroderma pigmentosum, group g: ERCC5
severe combined immunodeficiency, x-linked: IL2RG
{thrombophilia, susceptibility to, due to factor v leiden}: F5
mitochondrial dna depletion syndrome 8a (encephalomyopathic type with renal tubulopathy): RRM2B
epilepsy, nocturnal frontal lobe, type 4: CHRNA2
{coronary artery disease, autosomal dominant, 1}: MEF2A

Collection: OMIM Gene-Disease Associations
